PMC5932847-13104 2018 3364 MOESM4 ESM.xlsx-common Between AKT1 And eGFP-Gene ID AKT1
Homo sapiens, Enrichr library Rummagene kinases

Study: PMC5932847
Set type: gene sets mined from supplementary tables of open-access papers
Resource: https://rummagene.com/

Genes (73):
- ACAA1 (acetyl-CoA acyltransferase 1)
- ACACA (acetyl-CoA carboxylase alpha)
- ACTG1 (actin gamma 1)
- AHSG (alpha 2-HS glycoprotein)
- APEX1 (apurinic/apyrimidinic endodeoxyribonuclease 1)
- BANF1 (barrier to autointegration nuclear assembly factor 1)
- CALD1 (caldesmon 1)
- CALR (calreticulin)
- CDK1 (cyclin dependent kinase 1)
- CDV3 (CDV3 homolog)
- CPSF6 (cleavage and polyadenylation specific factor 6)
- DENR (density regulated re-initiation and release factor)
- EEF2 (eukaryotic translation elongation factor 2)
- EIF1 (eukaryotic translation initiation factor 1)
- ENSA (endosulfine alpha)
- ERP29 (endoplasmic reticulum protein 29)
- FEN1 (flap structure-specific endonuclease 1)
- FKBP3 (FKBP prolyl isomerase 3)
- FKBP4 (FKBP prolyl isomerase 4)
- FUBP1 (far upstream element binding protein 1)
- HDGF (heparin binding growth factor)
- HMGB1 (high mobility group box 1)
- HMGB2 (high mobility group box 2)
- HMGB3 (high mobility group box 3)
- HNRNPD (heterogeneous nuclear ribonucleoprotein D)
- HNRNPK (heterogeneous nuclear ribonucleoprotein K)
- HNRNPL (heterogeneous nuclear ribonucleoprotein L)
- HSPA5 (heat shock protein family A (Hsp70) member 5)
- HSPA8 (heat shock protein family A (Hsp70) member 8)
- HSPA9 (heat shock protein family A (Hsp70) member 9)
- KHSRP (KH-type splicing regulatory protein)
- LDHB (lactate dehydrogenase B)
- LSM7 (LSM7 homolog, U6 small nuclear RNA and mRNA degradation associated)
- MANF (mesencephalic astrocyte derived neurotrophic factor)
- MAP4 (microtubule associated protein 4)
- MYH9 (myosin heavy chain 9)
- MYL6 (myosin light chain 6)
- NONO (non-POU domain containing octamer binding)
- PA2G4 (proliferation-associated 2G4)
- PARP1 (poly(ADP-ribose) polymerase 1)
- PDIA3 (protein disulfide isomerase family A member 3)
- PLPBP (pyridoxal phosphate binding protein)
- PPIB (peptidylprolyl isomerase B)
- PRDX1 (peroxiredoxin 1)
- PSPC1 (paraspeckle component 1)
- RAN (RAN, member RAS oncogene family)
- RBM14 (RNA binding motif protein 14)
- RBM14-RBM4 (RBM14-RBM4 readthrough)
- SARNP (SAP domain containing ribonucleoprotein)
- SBDS (SBDS ribosome maturation factor)
- SET (SET nuclear proto-oncogene)
- SETSIP (SET like protein)
- SF3A1 (splicing factor 3a subunit 1)
- SF3A2 (splicing factor 3a subunit 2)
- SF3A3 (splicing factor 3a subunit 3)
- SF3B1 (splicing factor 3b subunit 1)
- SF3B2 (splicing factor 3b subunit 2)
- SF3B3 (splicing factor 3b subunit 3)
- SF3B4 (splicing factor 3b subunit 4)
- SF3B5 (splicing factor 3b subunit 5)
- SFPQ (splicing factor proline and glutamine rich)
- SND1 (staphylococcal nuclease and tudor domain containing 1)
- SNRPD1 (small nuclear ribonucleoprotein D1 polypeptide)
- SNRPD2 (small nuclear ribonucleoprotein D2 polypeptide)
- SNRPD3 (small nuclear ribonucleoprotein D3 polypeptide)
- SPAG1 (sperm associated antigen 1)
- STMN1 (stathmin 1)
- SUMO2 (small ubiquitin like modifier 2)
- TCEA1 (transcription elongation factor A1)
- TOMM34 (translocase of outer mitochondrial membrane 34)
- XRCC5 (X-ray repair cross complementing 5)
- XRCC6 (X-ray repair cross complementing 6)
- ZYX (zyxin)
